# Cerebellar dysplasia

Organism: Homo sapiens
Source: DisGeNET, all sources
Class: Finding

Score 0.1 to 0.3 (15):
FKTN, PI4KA, RAC1, LARGE1, COG1, RXYLT1, POMT1, GPSM2, POMT2, POMGNT1, THOC2, FKRP, BLTP1, B3GALNT2, LAMA1

UMLS: C3278322
